# CLOVES syndrome

Organism: Danio rerio
Source: Alliance of Genome Resources disease annotations
Evidence codes: IEA electronic annotation

A syndrome that is characterized by congenital lipomatous overgrowth, progressive, complex and mixed truncal vascular malformation, and epidermal nevi that has material basis in somatic mosaicism for postzygotic activating mutations in the PIK3CA gene on chromosome 3q26.

Associated genes (1):
- pik3ca (phosphatidylinositol-4,5-bisphosphate 3-kinase, catalytic subunit alpha): implicated via orthology, IEA based on PIK3CA (Hsa), Pik3ca (Mmu)

Identifier: DOID:0080351
Synonyms: Clove Syndrome; congenital lipomatous overgrowth, vascular malformations, and epidermal nevi; Congenital Lipomatous Overgrowth, Vascular Malformations, Epidermal Nevi, and Skeletal-Spinal Abnormalities
Parent terms: is a syndrome; is a lipoma; is a Nevus; is a Vascular Malformations; is a Musculoskeletal Abnormalities
